GO term: endoplasmic reticulum-Golgi intermediate compartment membrane
Species: Xenopus laevis
Database: Gene Ontology annotations
Description: The lipid bilayer surrounding any of the compartments of the endoplasmic reticulum (ER)-Golgi intermediate compartment system.
Identifier: GO:0033116
Synonyms: ER-Golgi intermediate compartment membrane
Parent terms: is a bounding membrane of organelle; part of endoplasmic reticulum-Golgi intermediate compartment
Aspect: cellular component
Evidence codes: IEA electronic annotation; ISS sequence or structural similarity

Genes annotated directly (1):
- azin2.S (antizyme inhibitor 2 S homeolog): located in, ISS

Genes annotated directly: located in, IEA (32):
- cplx3.L (complexin 3 L homeolog)
- ergic1.L (endoplasmic reticulum-golgi intermediate compartment 1 L homeolog)
- ergic1.S (endoplasmic reticulum-golgi intermediate compartment 1 S homeolog)
- ergic2.S (ERGIC and golgi 2 S homeolog)
- ergic3.L (ERGIC and golgi 3 L homeolog)
- ergic3.S (ERGIC and golgi 3 S homeolog)
- kdelr1.L (KDEL endoplasmic reticulum protein retention receptor 1 L homeolog)
- kdelr1.S (KDEL endoplasmic reticulum protein retention receptor 1 S homeolog)
- lamp5.S (lysosomal associated membrane protein family member 5 S homeolog)
- lman1.L (lectin, mannose binding 1 L homeolog)
- lman1.S (lectin, mannose binding 1 S homeolog)
- mppe1.L (metallophosphoesterase 1 L homeolog)
- plpp3.L (phospholipid phosphatase 3 L homeolog)
- plpp3.S (phospholipid phosphatase 3 S homeolog)
- sec22b.L (SEC22 homolog B, vesicle trafficking protein L homeolog)
- sec22b.S (SEC22 homolog B, vesicle trafficking protein S homeolog)
- stx5.L (syntaxin 5 L homeolog)
- stx5.S (syntaxin 5 S homeolog)
- surf4.2.L (surfeit 4, gene 1, gene 2 L homeolog)
- surf4.S (surfeit 4 gene 1 S homeolog)
- tmed1.L (transmembrane p24 trafficking protein 1 L homeolog)
- tmed1.S (transmembrane p24 trafficking protein 1 S homeolog)
- tmed2.L (transmembrane p24 trafficking protein 2 L homeolog)
- tmed2.S (transmembrane p24 trafficking protein 2 S homeolog)
- tmed5.L (transmembrane p24 trafficking protein 5 L homeolog)
- tmed5.S (transmembrane p24 trafficking protein 5 S homeolog)
- tmed7.L (transmembrane p24 trafficking protein 7 L homeolog)
- tmed7.S (transmembrane p24 trafficking protein 7 S homeolog)
- vma21.L (VMA21, vacuolar ATPase assembly factor L homeolog)
- vmp1.L (vacuole membrane protein 1 L homeolog)
- yif1b.L (Yip1 interacting factor homolog B, membrane trafficking protein L homeolog)
- yif1b.S (Yip1 interacting factor homolog B, membrane trafficking protein S homeolog)
